Gene list: NTSR1 Expression Targets
Species: Homo sapiens
Database: Enrichr library Elsevier Pathway Collection
Set type: genes taking part in a curated pathway
Resource: http://www.transgene.ru/disease-pathways/

Genes (27):
SRF, MAPK3, RAF1, CXCL8, MAPKAPK2, GAB1, SHC1, DRD2, RASGRP1, RASGRF1, JUN, ITPR1, ELK4, MAPK1, FOS, GRB2, SOS1, EGFR, NTS, PDPK1, MAP2K2, JUND, NTSR1, ELK1, GNAQ,
MAP2K1, SP1
